GO term: phosphatase activity
Species: Drosophila melanogaster
Database: Gene Ontology annotations
Description: Catalysis of the hydrolysis of a phosphoric monoester, releasing a phosphate.
Identifier: GO:0016791
Synonyms: phosphoric monoester hydrolase activity
Parent terms: is a phosphoric ester hydrolase activity
Child terms with annotated genes: acid phosphatase activity (10); alkaline phosphatase activity (13); polynucleotide 5'-phosphatase activity (3); phosphoprotein phosphatase activity (87); nucleotidase activity (10); phosphatidylglycerophosphatase activity (1); NADP phosphatase activity (1); carbohydrate phosphatase activity (5); bisphosphoglycerate 3-phosphatase activity (2); L-phosphoserine phosphatase activity (1); lipid phosphatase activity (11); sn-glycerol 3-phosphatase activity (1); acireductone synthase activity (1); polynucleotide 3'-phosphatase activity (1); N-acylneuraminate-9-phosphatase activity (1); lysophosphatidic acid phosphatase activity (1); inositol phosphate phosphatase activity (17); phosphatidylinositol phosphate phosphatase activity (17); 3',5'-nucleotide bisphosphate phosphatase activity (1); ecdysteroid-phosphate phosphatase activity (1); NADPH phosphatase activity (1); fructose-1-phosphatase activity (3); RNA 2',3'-cyclic phosphatase activity (1); RNA 2'-phosphatase activity (1); pseudouridine 5'-phosphatase activity (5)
Aspect: molecular function
Evidence codes: IBA biological aspect of ancestor; IDA direct assay; IEA electronic annotation; IKR key residues; ISS sequence or structural similarity

Genes annotated directly (7):
- Epp (Ecdysteroid phosphate phosphatase): enables, ISS
- CG5828 (uncharacterized protein): enables, IDA PMID:42000723; ISS
- Ssu72 (Ssu72 CTD phosphatase): enables, IDA PMID:21204787
- CG2680 (uncharacterized protein): enables, IDA PMID:19168029; IBA
- wun (wunen): enables, IDA PMID:12856002
- Sac1 (Sac1 phosphatase): enables, IEA; ISS
- MKP-4 (MAPK Phosphatase 4): enables, IDA PMID:18456458; IEA

Genes annotated directly: enables, IBA (18):
Acph-1 CG10352 CG11291 CG11474 CG11475 CG15385 CG15739 CG2921 CG4161 CG5556 CG5561 CG5577 CG6656 CG9449 CG9451 CG9452 Nt5a Nt5c

Genes annotated directly: enables, IEA (31):
5PtaseI, Alp1, Alp10, Alp11, Alp12, Alp13, Alp2, Alp4, Alp5, Alp6, Alp7, Alp8, Alp9, CG12078, CG6805, CG8584, CG9784, Dd, fbp, FIG4, hzg, INPP5E, Mipp1, Mipp2, Ocrl,
phu, PpD3, Pten, sp3, ssh, Synj

Genes annotated directly: enables, IEA; IBA (9):
- CG12237 (uncharacterized protein)
- CG14212 (uncharacterized protein)
- CG17294 (uncharacterized protein)
- CG31924 (uncharacterized protein)
- CG32487 (uncharacterized protein)
- CG32488 (uncharacterized protein)
- CG5565 (uncharacterized protein)
- CG5567 (uncharacterized protein)
- Gs1l (GS1-like)

Shown not to apply (8):
- CG5026 (uncharacterized protein): enables, IKR PMID:25771859
- by (blistery): enables, IKR PMID:15030759
- Sbf (SET domain binding factor): enables, IKR PMID:25771859
- IA-2 (IA-2 protein tyrosine phosphatase): enables, IKR PMID:25771859
- Ptp36E (Protein tyrosine phosphatase 36E): enables, IKR PMID:22825871; IKR PMID:25771859
- Pez (Pez): enables, IDA PMID:22825871
- CG14411 (uncharacterized protein): enables, IKR PMID:25771859
- mop (myopic): enables, IDA PMID:22825871; IKR PMID:25771859

Further genes annotated to more specific terms (117):
CG7789 cN-IIIB CG7378 cu Pp1-87B Ptp99A CG17028 Pdp CG15743 Mppe aay mRNA-cap CanA1 EDTP CG17598 PpD5 csw Nil Lar CG34183 eya CG6707 CG11597 CG42327 primo-2
CG7115 Ptpmeg2 PpD6 CG11050 CG13197 CG15528 CG31717 stg flw Mtmr6 Mkp G6P Enoph mod(mdg4) CG10376 primo-1 Ptp61F Mkp3 mts CG6051 Nt5b Pp1-13C Tps1 janA CG15035
Pgam5-2 Ptp69D Ppm1 PpV Pgam5 Argp puc fig rdgC twe CG10417 CG15771 Ptp4E PpN58A Lpin PTP-ER Pp1-Y1 CG11426 CG17026 CG18662 Pp2C1 Rai1 CG12091 CG10089 CG12746
CG11425 Ptpmeg CG17029 Phlpp CG5171 CG11437 CG9391 Pp4-19C Cdc14 Pfrx Pp1alpha-96A Pp1-Y2 PpY-55A PTPMT1 CG17746 veil CG11438 CG11883 CanA-14F Ptp52F angel PNKP ocn mtm CG1637
wun2 PRL-1 janB alph Fcp1 CG42271 CG3632 CG9389 Ublcp1 laza NT5E-2 Ptp10D Pp2B-14D CG17027 Ipp CG9801 CG14297
